# spermatogenic failure 95

Organism: Rattus norvegicus
Source: Alliance of Genome Resources disease annotations
Evidence codes: IEA electronic annotation

A spermatogenic failure characterized by multiple morphologic abnormalities of the sperm flagella and markedly reduced progressive sperm motility that has material basis in homozygous mutation in the CFAP57 gene on chromosome 1p34.2.

Associated genes (1):
- Cfap57 (cilia and flagella associated protein 57): implicated via orthology, IEA based on CFAP57 (Hsa)

Identifier: DOID:0070594
Synonyms: CFAP57-RELATED DISORDER; SPGF95
Parent terms: is a autosomal recessive disease; is a spermatogenic failure
